Eubalaena australis: curated Gene Ontology annotations
Source: UniProt-GOA
Evidence codes: ISS sequence or structural similarity

NADH dehydrogenase (ubiquinone) activity (molecular function, GO:0008137)
- MT-ND4L (NADH-ubiquinone oxidoreductase chain 4L): enables, ISS

cytoplasm (cellular component, GO:0005737)
- SRY (Sex-determining region Y protein): located in, ISS

mitochondrial inner membrane (cellular component, GO:0005743)
- MT-CYB (Cytochrome b): located in, ISS
- MT-ND4L: located in, ISS

nuclear speck (cellular component, GO:0016607)
- SRY: located in, ISS

nucleus (cellular component, GO:0005634)
- SRY: located in, ISS

respiratory chain complex I (cellular component, GO:0045271)
- MT-ND4L: part of, ISS
